Organism: Homo sapiens
Source: DoRothEA, low-confidence levels D and E
Confidence scale: A (highest, curated) to E (lowest, predicted from motifs or co-expression)

Confidence E, positive mode of regulation (429):
AADACL3, ABCC1, ABHD3, ABR, ACER2, ACTL9, ADGRE5, ADTRP, AFAP1, AKR1C1, ALDH4A1, ANKLE1, ANKRD28, ANKS3, AP1B1, APBA3, APBB1, APOBEC1, ARHGAP17, ARHGAP45, ARHGEF10L, ASXL2, ATP2A1, ATP5IF1, ATRAID,
AZU1, BANF2, BCL2L13, BCR, BDNF, BEND7, BICDL2, BMP2, BORCS8-MEF2B, BRD10, BRD4, BRME1, C16orf54, C1QL3, CACNA2D4, CACNB2, CALML3, CALML6, CAMSAP3, CARS1, CASTOR1, CCDC144A, CCDC154, CCDC27, CCDC73,
CCL25, CCM2L, CDH18, CDKN2A, CDRT15L2, CELA3A, CELA3B, CEP192, CEP20, CEP85, CEP89, CFAP298, CFAP74, CGREF1, CHCHD10, CHD5, CHEK2, CHID1, CHST12, CIB3, CIDEC, CLEC4A, CLEC4G, CLN3, CNOT10,
COL28A1, COMP, COMT, CPZ, CRNKL1, CTNS, CXCL17, CYP4F11, CYTH3, DAGLB, DAND5, DAPK3, DCD, DCDC1, DCLRE1C, DCTN6, DDI2, DDX39A, DECR2, DEFB119, DEFB135, DENND5B, DEPDC5, DGCR2, DHRS7B,
DNMT1, DNMT3B, DOCK8, DOCK8-AS1, DSG1, DVL2, EARS2, EDDM3B, EIF2AK1, EIPR1, ELFN1, EMC1, ENTREP2, EPN2, EQTN, ERAL1, ERC1, EVA1C, EVI2A, EXOSC10, FAM9B, FASTKD5, FBN3, FBXO42, FGR,
FHIP2B, FLT1, FOCAD, FOXA2, FOXG1, FRMD4A, FSCN1, FUT6, GAD2, GGCT, GLIS2, GLOD4, GPD1L, GPR143, GPR33, GPR78, GPRC5A, GPSM3, GREB1, GRIN3B, GRIP2, GRM7, GRPR, GSTT2B, GZMM,
H2BC5, HADHA, HADHB, HERC2, HIVEP1, HLA-DRB1, HNRNPC, HNRNPCL1, HOXA11, HOXA3, HP1BP3, HPCAL1, HPS4, HRH1, HSH2D, IAPP, IDH3B, IDUA, IFT140, IGF2, IL3RA, INS-IGF2, IPO7, ITGA8, JAGN1,
KANK1, KANK2, KCNJ11, KCNQ1, KCTD13, KDM1B, KDM4C, KIF13A, KIF13B, KIF17, KIF1B, KPNA6, KRTAP5-1, KSR1, LAG3, LDAF1, LDB2, LDHC, LDLR, LETM1, LGALS9B, LMNB2, LMOD2, LPAR5, LSM2,
LTA, LUC7L, LY6G6C, LZTS1, MANSC4, MASP2, MED15, MICAL2, MICAL3, MICALL2, MICB, MIER2, MISP, MMP26, MPRIP, MRI1, MRTFB, MSGN1, MTCL1, MTMR14, MTMR3, MTPAP, MTRNR2L4, MYL11, MYLK2,
MYO15A, MYOCD, N4BP2L2, NAA60, NAV2, NCBP3, NCOR1, NEURL4, NFATC2IP, NFATC4, NHERF2, NIPA2, NIPAL3, NMT2, NOL7, NPPA, NPW, NSD2, NSUN2, NUCB2, OLAH, ONECUT3, OR10A2, OR10H5, OR1E1,
OR2C1, OR52E8, OR7E24, OSBPL10, OSBPL1A, OTOA, OTOG, OTUD3, PABPN1, PAX6, PCSK4, PDCD6, PDLIM2, PDSS1, PDZD2, PEX14, PLB1, PLCB4, PLD6, PLK5, PNP, PNPLA2, POLN, PPARG, PPIL2,
PPP1R14A, PRAG1, PRKAR1B, PRKCSH, PRM3, PRR36, PRTN3, R3HDM4, RAB11FIP4, RAB3D, RADIL, RANGRF, RASSF2, RBPMS2, RCAN3, RGS12, RIPOR2, RNASE6, RNF138, RNF151, RPL27A, RPL32, RRM1, RTBDN, RUSF1,
SALL2, SAMD11, SARM1, SAT2, SCARA5, SCIMP, SEC14L5, SELENOM, SERPINB6, SERPINF2, SEZ6, SFTPA1, SFTPA2, SGSM2, SH3BP5, SINHCAF, SIRT3, SLC17A2, SLC23A2, SLC25A22, SLC25A33, SLC25A52, SLC2A14, SLC2A5, SLC30A3,
SLC35E2B, SLC46A1, SLC7A1, SMARCA4, SMIM22, SMIM24, SMPD1, SNX10, SPATA13, SPATA21, SPATA31H1, SPIRE1, SREBF1, SUGP2, SYT9, SZRD1, TADA3, TAF4B, TAOK1, TAOK2, TBC1D14, TBX5, TCEANC, TCF3, TCN2,
TGFBR3L, THOC5, THOP1, THTPA, THUMPD1, TIAM1, TINF2, TJP3, TM4SF5, TMC2, TMC7, TMEM129, TMEM184A, TMEM219, TMEM236, TMEM40, TMEM80, TMIGD2, TMPRSS9, TMTC1, TNFRSF10B, TNFRSF13B, TNFRSF17, TNFRSF19, TNFRSF8,
TNFRSF9, TNRC18, TOPORS, TPST2, TRIM34, TRIM63, TRIP10, TRPV2, TSPAN16, TTLL3, TUSC3, TXNRD2, UBOX5, UGT3A1, UMOD, UNC13C, UPB1, UPF1, UQCRC2, USE1, USHBP1, USP18, UTP6, VAMP1, VARS2,
VCX, VCX3A, VCX3B, VGLL4, VMAC, VPREB1, VPS13D, WDR35, WDR37, WDTC1, WHR1, WRAP53, WRN, XKR8, ZAR1L, ZBTB8A, ZC3H7A, ZCCHC4, ZFP57, ZG16, ZMYM2, ZNF232, ZNF266, ZNF317, ZNF441,
ZNF500, ZNF91, ZRSR2, ZSCAN10

Transcription factor: TBX4 (T-box transcription factor 4)
